TG(20:2n6/18:1(11Z)/20:5(5Z,8Z,11Z,14Z,17Z))
Homo sapiens, Harmonizome dataset HMDB Metabolites of Enzymes

Link: http://www.hmdb.ca/metabolites/HMDB53390
Set type: metabolite
Association: protein-metabolite associations by manual literature curation
Measurement: association by literature curation

Genes (34):
- SLC27A1 (solute carrier family 27 member 1)
- LIPF (lipase F, gastric type)
- LIPC (lipase C, hepatic type)
- CPT1B (carnitine palmitoyltransferase 1B)
- PNPLA4 (patatin like domain 4, phospholipase and triacylglycerol lipase)
- MOGAT2 (monoacylglycerol O-acyltransferase 2)
- MOGAT1 (monoacylglycerol O-acyltransferase 1)
- PLB1 (phospholipase B1)
- DGAT1 (diacylglycerol O-acyltransferase 1)
- MTTP (microsomal triglyceride transfer protein)
- CETP (cholesteryl ester transfer protein)
- APOB (apolipoprotein B)
- LIPA (lipase A, lysosomal acid type)
- PNLIP (pancreatic lipase)
- PNPLA3 (patatin like domain 3, 1-acylglycerol-3-phosphate O-acyltransferase)
- LIPG (lipase G, endothelial type)
- APOE (apolipoprotein E)
- PNLIPRP2 (pancreatic lipase related protein 2 (gene/pseudogene))
- MGLL (monoglyceride lipase)
- APOA5 (apolipoprotein A5)
- CPT1A (carnitine palmitoyltransferase 1A)
- APOA4 (apolipoprotein A4)
- APOC3 (apolipoprotein C3)
- APOA1 (apolipoprotein A1)
- CD36 (CD36 molecule (CD36 blood group))
- CEL (carboxyl ester lipase)
- P4HB (prolyl 4-hydroxylase subunit beta)
- MOGAT3 (monoacylglycerol O-acyltransferase 3)
- CPT2 (carnitine palmitoyltransferase 2)
- CES1 (carboxylesterase 1)
- LPL (lipoprotein lipase)
- LIPE (lipase E, hormone sensitive type)
- DGAT2 (diacylglycerol O-acyltransferase 2)
- PNLIPRP1 (pancreatic lipase related protein 1)
